Organism: Sus scrofa
Source: Gene Ontology annotations
Aspect: biological process
Evidence codes: IBA biological aspect of ancestor; IEA electronic annotation

Genes annotated directly (1):
- SYNE2 (spectrin repeat containing nuclear envelope protein 2): involved in, IBA; IEA

Genes annotated directly: involved in, IEA (4):
- BICD2 (BICD cargo adaptor 2)
- KIF5B (kinesin family member 5B)
- RGPD4 (RANBP2 like and GRIP domain containing 4)
- SUN1 (Sad1 and UNC84 domain containing 1)

Genes annotated directly: involved in, IBA (4):
- A0A5G2R996
- DLGAP5 (DLG associated protein 5)
- INTS13 (integrator complex subunit 13)
- NIN (ninein)

Further genes annotated to more specific terms (6):
- AKAP9 (A-kinase anchoring protein 9)
- GPSM2 (G protein signaling modulator 2)
- EZR (ezrin)
- CEP83 (centrosomal protein 83)
- TBCCD1 (TBCC domain containing 1)
- MISP (mitotic spindle positioning)

GO term: centrosome localization
Any process in which a centrosome is transported to, and/or maintained in, a specific location within the cell.
Identifier: GO:0051642
Synonyms: centrosome localisation; establishment and maintenance of centrosome localization
Parent terms: is a microtubule organizing center localization
Child terms with annotated genes: establishment of centrosome localization (3); maintenance of centrosome location (3)
